Compound: SULFOBROMOPHTHALEIN
Species: Homo sapiens
Database: DGIdb

Targets (7):
- POLK (DNA polymerase kappa): DTC
- VDR (vitamin D receptor): DTC
- SLCO1B1 (solute carrier organic anion transporter family member 1B1): DTC
- SLCO1B3 (solute carrier organic anion transporter family member 1B3): DTC
- USP1 (ubiquitin specific peptidase 1): DTC
- KAT2A (lysine acetyltransferase 2A): DTC
- SLCO2B1 (solute carrier organic anion transporter family member 2B1): DTC
